# female mating behavior

Organism: Mus musculus
Source: Gene Ontology annotations
Aspect: biological process
Evidence codes: IDA direct assay; IMP mutant phenotype; ISO sequence orthology

The specific behavior of a female organism that is associated with reproduction.

Genes annotated directly (3):
- Fuom (fucose mutarotase): acts upstream of or within, IMP PMID:20609214
- Oxtr (oxytocin receptor): involved in, IDA PMID:25303526
- Pgr (progesterone receptor): involved in, ISO

Further genes annotated to more specific terms (12):
Avp, Avpr1a, Drd5, Esp1, Ncoa1, Ncoa2, Oxt, Ppp1r1b, Thra, Thrb, Trpc2, Vmn2r116

Identifier: GO:0060180
Parent terms: is a mating behavior
Child terms with annotated genes: female courtship behavior (3); regulation of female receptivity (11)
